Organism: Rattus norvegicus
Source: miEAA, miRWalk GO mature

microRNAs (14):
- rno-miR-200b-3p
- rno-miR-290
- rno-miR-30a-5p
- rno-miR-23b-3p
- rno-miR-30b-5p
- rno-miR-429
- rno-miR-200a-3p
- rno-miR-30e-5p
- rno-miR-146a-5p
- rno-miR-30d-5p
- rno-miR-200c-3p
- rno-miR-29a-3p
- rno-miR-34a-5p
- rno-miR-30c-5p

microRNA set: GO0005667 transcription factor complex
